NFKB messenger RNA (NFKB mRNA)
Therapeutic Target Database, clinical trial target

Gene: NFKB2
Synonyms: Oncogene Lyt-10 (mRNA); Nuclear factor of kappa light polypeptide gene enhancer in B-cells 2 (mRNA); Nuclear factor NF-kappa-Bp52 subunit (mRNA); Nuclear factor NF-kappa-B p100 subunit (mRNA); Lyt10 (mRNA); Lymphocyte translocation chromosome 10 protein (mRNA); Lymphocyte translocation chromosome 10 (mRNA); H2TF1 (mRNA); DNA-binding factor KBF2 (mRNA)
Class: mRNA target
Function: NF-kappa-B is a homo- or heterodimeric complex formed by the Rel-like domain-containing proteins RELA/p65, RELB, NFKB1/p105, NFKB1/p50, REL and NFKB2/p52. The dimers bind at kappa-B sites in the DNA of their target genes and the individual dimers have distinct preferences for different kappa-B sites that they can bind with distinguishable affinity and specificity. Different dimer combinations act as transcriptional activators or repressors, respectively. NF-kappa-B is controlled by various mechanisms of post-translational modification and subcellular compartmentalization as well as by interactions with other cofactors or corepressors. NF-kappa-B complexes are held in the cytoplasm in an inactive state complexed with members of the NF-kappa-B inhibitor (I-kappa-B) family. In a conventional activation pathway, I-kappa-B is phosphorylated by I-kappa-B kinases (IKKs) in response to different activators, subsequently degraded thus liberating the active NF-kappa-B complex which translocates to the nucleus. In a non-canonical activation pathway, the MAP3K14-activated CHUK/IKKA homodimer phosphorylates NFKB2/p100 associated with RelB, inducing its proteolytic processing to NFKB2/p52 and the formation of NF-kappa-B RelB-p52 complexes. The NF-kappa-B heterodimeric RelB-p52 complex is a transcriptional activator. The NF-kappa-B p52-p52 homodimer is a transcriptional repressor. NFKB2 appears to have dual functions such as cytoplasmic retention of attached NF-kappa-B proteins by p100 and generation of p52 by a cotranslational processing. The proteasome-mediated process ensures the production of both p52 and p100 and preserves their independent function. p52 binds to the kappa-B consensus sequence 5'-GGRNNYYCC-3', located in the enhancer region of genes involved in immune response and acute phase reactions. p52 and p100 are respectively the minor and major form; the processing of p100 being relatively poor. Isoform p49 is a subunit of the NF-kappa-B protein complex, which stimulates the HIV enhancer in synergy with p65. In concert with RELB, regulates the circadian clock by repressing the transcriptional activator activity of the CLOCK-ARNTL/BMAL1 heterodimer. NF-kappa-B is a pleiotropic transcription factor present in almost all cell types and is the endpoint of a series of signal transduction events that are initiated by a vast array of stimuli related to many biological processes such as inflammation, immunity, differentiation, cell growth, tumorigenesis and apoptosis.

Drugs by highest clinical status
Phase 3: DIMS-0150
